positive regulation of superoxide anion generation
Macaca mulatta, Gene Ontology annotations

Any process that activates or increases the frequency, rate or extent of enzymatic generation of superoxide by a cell.

Identifier: GO:0032930
Synonyms: positive regulation of superoxide release; up regulation of superoxide release; up-regulation of superoxide release; upregulation of superoxide release
Parent terms: is a regulation of superoxide anion generation; is a positive regulation of reactive oxygen species metabolic process
Regulates: positively regulates superoxide anion generation
Aspect: biological process
Evidence codes: IEA electronic annotation; ISS sequence or structural similarity

Genes annotated directly (1):
- TGFB1 (transforming growth factor beta 1): involved in, IEA; ISS

Genes annotated directly: involved in, IEA (8):
PRKCD, CRP, ITGAM, ITGB2, SOD1, F2RL1, SYK, CLEC7A
